Set: LIN7C
Species: Homo sapiens
Database: Harmonizome dataset Pathway Commons Protein-Protein Interactions
Description: lin-7 homolog C (C. elegans).  (NCBI Entrez Gene Database, 55327)
Link: http://www.ncbi.nlm.nih.gov/gene/55327
Set type: interacting protein
Association: protein-protein associations from low-throughput or high-throughput protein-protein interaction data
Measurement: association by data aggregation

Genes (1143):
YWHAZ, STX16, TRMT6, TXLNA, DIDO1, FGD3, HAUS1, CLTC, HNRNPA3, AP1G1, ARAP3, GIGYF2, HLA-C, PITPNB, RPS27, TBC1D15, MVP, ELMO3, SHD, HNRNPH3, PHLDA2, VRK1, NSUN2, PABPN1, RABL6,
RPL27A, TELO2, NF2, TUFM, NUDT21, RAC1, GRN, HCLS1, CHD3, RBX1, STK38, DDX56, TTI1, SLIRP, SNX4, YWHAE, NSMCE3, RAB23, EPS8L2, MOB1A, RPL38, ERGIC1, CALM1, RPS10, PDCD4,
BLOC1S6, TRAPPC5, APOA2, RAB5C, RRAS, HNF4A, ARHGEF2, HAX1, MARCKS, PTBP1, SYNE2, RHEB, TRIM24, AMOTL2, COPS5, BLOC1S1, PPP1CA, FASTKD2, NF1, ELAVL1, SWAP70, LRCH2, COPE, AP2M1, POLR2B,
BAG3, TRAPPC10, IGF2BP3, KIF2A, VAMP7, LAMTOR3, DHX15, REPS1, FERMT1, CCNA2, DDX47, JAK1, CLTA, RBM26, EMG1, STX12, SEC31A, SNAPIN, USH1C, COPB1, NAA38, TOM1, LAMP2, DPY30, HAUS3,
RIF1, PRKAG1, SMC1A, LRRC59, SYNJ2BP, VPS52, GNA11, SEPTIN10, ILKAP, DAZAP1, NOTCH1, GDI2, HOOK1, AGK, SNX13, PTPN14, CHMP2A, CPT1A, HTT, CPSF6, FGFBP1, RAB2A, FNBP1L, DDB2, COG4,
RPS8, MAP1S, VPS28, ACAD11, CDC42SE2, ERBB3, DTNBP1, RAB11B, BLOC1S5, GOLPH3L, KIF11, ZC3H15, ACOT11, RPS24, RABL2A, GOSR2, CAVIN1, FLNB, NAGLU, TSC1, HNRNPUL2, PKN2, RPS6KA3, FRMPD3, RSF1,
ACTN4, EIF3F, ATP5F1D, F7, EXOC2, RHOA, ARFGEF1, HADHB, AP1S1, CKAP4, RPL27, MYH9, ANXA1, ILK, MAPK8IP3, IQGAP3, GNAI3, KCTD12, NAPG, TRMT112, USO1, NONO, PLEKHF2, STAT5A, LRP10,
MAP2K3, PIK3R4, FBXO46, SART1, PLEKHA2, RAB13, TRMT61A, PES1, GIGYF1, GADD45GIP1, EPHB2, SCAMP2, HSPA4, TMED1, CDK4, PRKDC, CAPNS1, CLN5, SFPQ, MAD2L1, LIN7A, AP3S1, ATG3, SNX2, SF3B2,
MYOF, RMND1, URGCP, PPP1R12A, PDZD11, GRTP1, VPS25, PALS1, SNF8, SKP1, RPL23, RPL26, HNRNPR, ATP6V0D1, GTF2I, RBM27, PLS1, CDC42BPB, YIF1A, ABRAXAS2, ATP6V0C, NCSTN, HNRNPA2B1, PUF60, CHMP1A,
RPL21, LSM7, PRPF4, ATP6V1A, DDX1, PDCD6, NUDC, MAP2K4, NRDC, EIF2B5, HNRNPK, NCAPG, ARHGAP17, VTA1, MPDZ, VPS33A, EIF3C, EXO1, DYNLRB1, SMC4, LSM6, ATP6V1B2, CUL2, ZFPL1, EXOC1,
RADIL, SH3BP1, STX3, PLEKHA7, VPS29, SEPTIN11, ADAM10, ARHGAP1, SEPTIN8, TEAD3, HNRNPDL, SFT2D3, DCTN2, AP3B1, SRSF2, HOOK2, MTREX, SNPH, GOSR1, DKC1, AIMP2, SEL1L, LANCL1, PRAF2, SNX8,
MRPL40, NRBP1, GSK3B, VAMP3, EIF2B4, COPS2, MIPOL1, RPS6KA4, KCNJ12, WASHC4, GNAL, RAB5B, NAAA, RINT1, EXOC6, TM9SF1, RBM39, RAB20, SRSF4, ABRAXAS1, LRBA, PIN1, EHD4, TRAPPC14, SGPL1,
SPC25, EHHADH, EIF2B3, TFAM, BRCC3, HYOU1, SSB, RAB6A, SCFD2, GBA1, OXSR1, IRF9, RPL31, FIP1L1, LIMD1, ARF1, SF3B4, CAB39, CLASP2, MICU1, OSBPL11, EXOC5, RPL23A, SYK, RIMS1,
DOP1B, SCAMP3, MAPK8, ERP44, RAP1A, WLS, AP2B1, SMC2, STXBP3, GOLIM4, MPHOSPH9, SNX17, NCKAP5L, PPP2R2A, HNRNPL, H1-10, MARK2, DHX9, VAPA, RPS26, ECSIT, PSEN1, YWHAB, DDX18, KIF20B,
STAMBPL1, HNRNPH1, LYN, HSPA4L, SREK1, PDLIM7, FLII, STEAP3, KLHL42, RANBP1, FOXK1, STARD5, DOCK6, BAIAP2, SCARB2, SEPTIN2, XPNPEP3, PTPN9, GNAQ, C19orf53, HMGB2, CALR, SMAD4, VPS35, NOP16,
ERLIN2, PITPNM1, MAP2K2, WASL, DDX50, EIF3I, PLEKHG3, MTDH, SCYL1, SNX6, LARS1, RBM15, STARD10, NOP53, HDLBP, ARL8B, TRIM29, DYNC1LI1, XPO1, G3BP1, ARL6IP1, SNX15, SNX12, STAT5B, CPSF1,
LZTS2, TRAPPC3, DDX21, IPCEF1, PPP1R13B, RAB1B, RABEP1, GAPVD1, PPP4R3A, THRAP3, LIMA1, PLEKHA5, MOB1B, NEDD1, GNAI2, PSPC1, HIP1, SNAP23, PIK3R1, RPL17, POLR3C, BAG5, EPB41L5, CENPV, PHLDA3,
VAPB, COPB2, PTPN13, AP1M2, GOLT1B, TBC1D1, SCFD1, KHDRBS1, ATP6V1G1, RPS25, ACLY, ARHGEF1, AP3M1, ZFP91, CIB1, ATG5, CGN, GOLPH3, ATP6V1E1, ZC3H4, RANGAP1, MTOR, CHP1, SEC61A1, NUP50,
KPNB1, ATP5F1C, CACYBP, MAPKAPK3, ARF4, KLC1, TBC1D9B, SSU72, PFDN6, SCLT1, ANXA4, ASAH1, CTNND1, ARF6, BET1, SMAD2, RPS17, EXOSC5, PHB2, RPL35, TIAL1, ENTR1, PHB1, VPS33B, STOML2,
ANXA6, BNIP1, SFT2D2, WDR48, KLC2, SUB1, RAB14, USP8, RPS6KA1, TNFAIP8, SF3B1, RPS18, PTK2, WDFY1, DYNC1LI2, PLEKHA1, COMMD3, DOCK5, LGMN, ARHGEF11, MOGS, H1-3, EIF2S1, WDFY3, PRPF31,
DDX6, SPICE1, TAP2, PPP2R1B, EPB41L1, MYO7B, TBC1D10B, EPS8, LATS2, SNRPD2, HNRNPA0, HLA-B, UBC, TP53BP2, CSNK2A2, MPG, GLYR1, HNRNPD, ARL8A, HNRNPA1, VPS39, MGME1, RPL7A, ALYREF, NINL,
TIAM1, BCAP31, TTC19, DST, CSPP1, BCAP29, CTSA, IQGAP2, RARS1, ROCK1, SHB, ASPSCR1, ANAPC7, AUH, GNAS, EPHA2, RAB21, BABAM1, RRP12, TRAPPC4, STRAP, DYNLL2, KIFC1, PTP4A1, PLEK2,
SSNA1, TMED10, RHOT1, UNC93B1, CLCN7, NIN, SIPA1L2, DNM1L, ERBIN, RAPGEF6, VIPAS39, COPZ1, DGKQ, EIF3L, SRSF3, CPNE3, FLOT1, RPS3A, DCTN3, RPS4X, CASK, ANXA7, LSM2, BCCIP, YWHAQ,
LRPPRC, KIF1A, ARFRP1, CNPY3, CDC42BPG, CFL1, MAPKAPK2, STXBP2, RPS3, WSB1, LEMD3, EIF2S2, SNX27, CIRBP, DGKK, TARDBP, MCMBP, EIF4B, BLOC1S4, ANXA3, PARP1, CCDC85C, AMOTL1, GM2A, H1-5,
EPS8L3, RPS2, TRAPPC9, XPOT, STXBP4, WBP2, MRPL11, CNTROB, HTR2C, AKT1S1, POLDIP3, APPL2, EHD1, KNTC1, IST1, TFRC, SPATA2, MYH10, PSAP, CHEK1, SCAMP4, XRCC5, CAPZB, DARS1, KARS1,
PLEKHG1, STAT1, TAGLN2, EWSR1, TEC, SPTBN1, KLC4, POLR2E, SEC23A, SYNCRIP, RAB19, PLA2G4B, PCBP2, UCHL3, ZWINT, CNN2, PCMT1, VAC14, SNRPD1, CLINT1, RIN1, LRCH4, SEPTIN9, MRPS9, CTNNB1,
ACSF2, DIS3, VPS4A, RTRAF, PGAM5, MCM2, SYNE1, UBA3, MARS1, TPX2, U2SURP, LSM3, RIC8A, SPECC1L, STUB1, XPO4, MYO6, RPS12, WASH2P, EIF2S3, POLR1C, NAPA, CISD2, RAB10, ANAPC1,
POLR2A, STAM, ANXA2, STX4, TSLIG3B, SAR1A, ARHGAP8, TBC1D4, TAP1, HSPA7, GALC, HNRNPF, ERGIC2, CSNK1D, CEP85, CCDC50, RPS13, PALM2AKAP2, PRMT1, EXOC8, FUBP3, COPG1, LSG1, EXPH5, PPP2CA,
PPM1B, VPS51, SNX3, ERGIC3, CDH1, RALA, RALB, GOPC, SRP14, SEPTIN14, MAPK1, ARHGEF10L, SOX15, TAOK1, CSDE1, RPL36A, LGR5, SNX5, AIDA, DIAPH1, C1QBP, CLPB, EEF1E1, SH3GLB2, YWHAH,
RAP1GDS1, PDS5B, RUFY1, PPP1CB, FUBP1, ARL15, EXOC4, ABR, TAF15, AP2A1, WFS1, PDCD6IP, CUL3, SACM1L, ATP5PO, ATP2A2, SNHG32, VPS36, RAB9A, MAPK3, SELENBP1, ARAF, SIPA1L1, VPS45, RAB8A,
TMEM214, YAP1, NEDD4L, POLR2I, SCAMP1, TUBB, APBA1, KIAA1671, PPP1R7, ATP6V1D, VTI1A, RAP2B, RSL1D1, STARD7, ZW10, MON2, TLN2, DOCK1, PITPNA, TBKBP1, SSX2IP, NARS2, PDS5A, YWHAG, KHSRP,
TRRAP, SDF4, AP2A2, S100A10, SRSF5, VPS11, XRCC6, SMC3, RTCB, USP54, RAB25, NIBAN2, RPS6, PPP5C, NME7, TBC1D17, EGFR, EIF2D, LAMP1, BIN1, DDX54, CYLD, FUS, NRAS, ANXA5,
PIK3C2B, NAE1, ABI1, TCHP, ARCN1, DUSP3, LONP2, CLTCL1, MAX, DDX17, CAPRIN1, EIF3K, RPS11, BARD1, HSD17B4, TNRC6B, ACAP2, RPLP2, CPAP, STK39, SNRPD3, GRIP1, U2AF1, OSBP, U2AF2,
SH2D3A, SIGMAR1, PDZD8, CFTR, AP3D1, SNX1, MAPK14, EIF3H, TGFBRAP1, HIP1R, RAB33B, RPS28, SORBS1, VPS16, MATR3, ARHGEF26, SNX7, TLN1, EIF3G, RPL19, SNRPA1, KCNJ4, STAT6, TPM3, AIMP1,
ARAP1, ATG7, RPS14, SND1, HSPA8, RBM14, AHNAK, TMOD3, DYNC1H1, RABL3, MAPRE1, PLIN3, LMO7, SNX9, ARHGAP18, NEK6, CAPZA1, H4C6, CPLX1, ARL5A, CANX, RPS7, PKP4, ILF3, GBF1,
RAB18, SLC25A33, HNRNPAB, RHOT2, ILF2, SRP9, CPNE1, ALB, RAE1, RANBP17, EXOC7, RAB3GAP1, SEC61G, CCND1, ULK3, CHMP6, HNRNPM, BLOC1S2, HGS, DDX3X, POLR2C, ATM, EIF3D, RPS23, SERBP1,
RABAC1, HSPB1, THNSL1, ADCY8, EIF3A, ANXA9, CDC42, ADRM1, RACK1, SF3B5, SEPTIN7, RPS9, RTN3, PFDN4, SIPA1L3, LATS1, RBMX, TAF1, PRKAR2A, NKIRAS2, EIF3M, JCAD, PFAS, FGD4, GPRC5A,
COG5, WASHC5, PRKCD, TUBGCP2, ARFGEF2, HACD3, CADPS2, SF3B3, TNK1, ERLIN1, USP9X, IARS1, BABAM2, TRIM28, GTPBP1, EIF2B1, MAPK13, ELOB, PLEKHH1, RPS6KA5, NSF, CEP72, EIF3E, EIF4H, GRIPAP1,
RHOF, KIF4A, OSBPL8, DAPK1, MRPS18B, XRN2, PACSIN2, SLC30A9, GOLGA7, GTPBP10, MRPS27, CDC5L, PTPN1, VAV2, RHOG, IQGAP1, KIAA1549, PRPF19, STAT3, SRSF11, VPS18, STX18, FOXK2, SNAP29, CHD4,
ATR, HSPH1, CHMP1B, VASP, ATP6V1C2, CHMP5, RAPGEF4, SH3GL2, ARL2, RAB3GAP2, EIF4ENIF1, STX17, SNTB2, PCTP, DDX5, MRPS2, SQOR, TBK1, USE1, PHLDB2, ATP6V1C1, EPB41L2, ANXA11, QARS, PARD3,
API5, PPP1R9B, MPP7, USP10, CLCA1, HEXIM1, PAK4, NHERF2, RPS15A, DDB1, ARL1, AMOT, PATJ, RFC4, MAPK7, PMF1, PLEC, PPT1, G3BP2, STX7, CSNK1A1, SEC61B, PICK1, TFB2M, CDK11A,
WASF2, PTK2B, MRPL48, FASN, BAZ1A, EIF3B, SRSF6, VAMP8, NOTCH2, XPO7, STX5, HSPA9, H1-2, PPM1A, ABCA1, RACGAP1, PRKAA1, MRPS23, RYK, PTPN6, CDIPT, WASHC2A, DNMBP, RAN, VPS4B,
CCP110, DNM2, DLG1, ZFYVE1, EPRS1, TAOK3, PSMC3, SH3GLB1, RAB17, ARHGAP35, UIMC1, SLC1A3, RAB7A, TJP1, FBL, NEK9, CUL4B, MVB12A, RB1, RPL24, PSMD9, NUCLEOLIN, OFD1, UHRF1, CUX1,
RRAS2, SCP2, RPL5, DYNLL1, NEU1, SNX14, COG3, RAB35, RAB5A, SGK3, RPL22, GAA, ATP6V1H, OSBPL3, PRKAB1, GNB1, ANKFY1, ANKRD11, CEP192, RASL11A, POLR2H, GEMIN5, EIF2B2, FIG4, TJP3,
NOA1, KIF5B, BAZ1B, ECPAS, NME2, RBM19, RAPGEF2, CDK1, TXLNG, HSPA1B, PKP3, ITPK1, GRB2, CPSF7, CPVL, RAB43, OSBPL10, MAGI1, VPS37B, MOSPD2, GNAI1, ATP5IF1, CDK5, RPS29, HCFC1,
DYNC1I2, RSU1, CUL4A, TJP2, TSG101, CUL1, CKAP5, VPS26A, SEC22B, PLA2G4A, PCYOX1, HNRNPU, EXOC3, RAB1A, CDC23, YKT6, ZWILCH, STAG1
